Disease: Baraitser-Winter syndrome 2
Species: Danio rerio
Database: Alliance of Genome Resources disease annotations
Description: A Baraitser-Winter syndrome that has material basis in heterozygous mutation in the ACTG1 gene on chromosome 17q25.
Identifier: DOID:0081113
Synonyms: BRWS2
Parent terms: is a autosomal dominant disease; is a Baraitser-Winter syndrome
Evidence codes: IEA electronic annotation

Associated genes (2):
- actb2 (actin, beta 2): implicated via orthology, IEA based on ACTG1 (Hsa)
- actb1 (actin, beta 1): implicated via orthology, IEA based on ACTG1 (Hsa)
